inosine
Homo sapiens, DSigDB

Evidence: PubChem bioassay activity

Targets (1):
- S1PR4 (sphingosine-1-phosphate receptor 4)
